Organism: Homo sapiens
Source: Harmonizome dataset GeneRIF Biological Term Annotations
Set type: biological term
Association: gene-biological term associations from literature-supported statements describing functions of genes
Measurement: association by literature curation

Genes (1180):
ABCA4, ABCB1, ABCB11, ABCB4, ABCB5, ABCC1, ABCD1, ABCG2, ABL1, ACAD9, ACADVL, ACE, ACP1, ACP3, ACTA2, ACTC1, ACVRL1, ADA, ADAM10, ADAM12, ADAMTS13, ADAR, ADGRV1, ADIPOQ, ADIPQTL2,
ADM, AFG3L2, AFP, AGER, AGR2, AGR3, AGRP, AGTR1, AGXT, AHSG, AIMP1, AKAP4, AKR1C3, AKR1D1, AKT1, ALB, ALDH7A1, ALDOB, ALK, ALOX5, ALPG, ALPL, AMACR, AMBP, AMELX,
AMFR, AMH, ANG, ANGPT1, ANGPT2, ANKRD1, ANKRD2, ANKRD26, ANO1, ANO5, ANOS1, ANPEP, ANXA1, ANXA10, ANXA2, ANXA3, APC, APLN, APOA1, APOE, APP, AQP2, AQP4, AR, ARG2,
ARSA, ASCL1, ASMT, ASPM, ASPSCR1, ASXL1, ATM, ATN1, ATP2C1, ATP7A, ATP7B, ATP8B1, ATRX, ATXN3, AVP, B2M, B3GLCT, BAAT, BAGE, BASP1, BAX, BBS1, BCAN, BCHE, BCL10,
BCL11A, BCL2, BCL2L1, BCL3, BCL6, BCR, BCYRN1, BDNF, BECN1, BIN1, BIRC5, BMI1, BMPR2, BRAF, BRCA1, BRCA2, BRINP3, BTD, BTK, C3, C3AR1, C4B, CA2, CA9, CACNA1C,
CACNA1F, CADM1, CALB2, CALCA, CALR, CAMTA1, CAPN10, CAPN3, CASK, CASP8, CASR, CAV1, CBL, CBX5, CCDC83, CCL11, CCL18, CCL2, CCL20, CCL26, CCL5, CCL8, CCN1, CCN2, CCN4,
CCN6, CCND1, CCND3, CCNE1, CCR1, CCR7, CD109, CD151, CD163, CD177, CD1A, CD2, CD200, CD207, CD24, CD33, CD34, CD38, CD40LG, CD44, CD55, CD63, CD7, CD79A, CD80,
CD83, CD86, CD8A, CD99, CDC25A, CDCP1, CDH1, CDH17, CDH5, CDK4, CDKL5, CDKN1A, CDKN1B, CDKN1C, CDKN2A, CDO1, CDT1, CDX2, CEACAM1, CEACAM5, CEBPA, CEBPD, CES2, CFI, CFL1,
CFTR, CGA, CGB3, CGB5, CHD5, CHD7, CHGA, CHI3L1, CHN1, CHRNA3, CHRNG, CHUK, CIP2A, CISH, CKAP4, CKB, CKM, CLCN1, CLCN5, CLDN1, CLDN16, CLDN18, CLDN19, CLDN4, CLDN7,
CLDN8, CLLU1, CLSPN, CLU, CNGA3, CNGB3, CNN1, CNNM4, CNR1, COL11A2, COL18A1, COL1A1, COL2A1, COL4A4, COL5A1, COL7A1, COMP, COMT, CP, CPE, CPM, CR1, CREB1, CREBBP, CREM,
CRKL, CRP, CRTAP, CRTC1, CRX, CRYAB, CRYGD, CSE1L, CSF1, CSF1R, CSF2, CSF3, CSPG4, CST3, CSTB, CTAG1B, CTCFL, CTLA4, CTNNB1, CTNS, CTSB, CTSD, CTSK, CTTN, CUZD1,
CX3CL1, CXCL1, CXCL10, CXCL12, CXCL13, CXCL8, CXCL9, CXCR2, CXCR4, CYLD, CYP11A1, CYP11B1, CYP11B2, CYP19A1, CYP1A1, CYP1B1, CYP21A1P, CYP21A2, CYP24A1, CYP27B1, CYP4A11, DAO, DAOA, DAPK1, DAZL,
DBH, DBT, DDC, DDIT3, DEFB1, DEK, DEL22Q11.2, DHCR7, DISC1, DKC1, DKK1, DKK3, DLC1, DLEC1, DLGAP5, DMD, DMPK, DNAH11, DNM2, DNMT3A, DNMT3B, DOK7, DPP4, DRD2, DRD3,
DRD4, DSG3, DSP, DTNBP1, DYM, DYSF, DYT7, EBAG9, ECE1, EDN1, EDNRB, EFEMP1, EFNB1, EGFR, EIF2AK2, EIF2AK3, EIF2B4, EIF4A3, ELANE, ELAVL1, ELOVL4, ENG, ENO2, ENPEP, ENPP3,
EP300, EPHB6, EPO, EPOR, ERBB2, ERCC2, ERG, ERN1, ESR1, ESR2, ETS1, ETS2, ETV6, EVC2, EWSR1, EYA1, EZH2, EZR, F12, F2, F5, F8, F9, FABP3, FABP7,
FAM20C, FANCB, FAS, FASLG, FASN, FBN1, FBXO39, FCGBP, FCGR1A, FCRL4, FGB, FGF14, FGF2, FGF21, FGF23, FGFR2, FGFR4, FHL1, FLT3, FMR1, FOLH1, FOLR1, FOLR2, FOXC2, FOXE3,
FOXL2, FOXM1, FOXO1, FOXP1, FOXP3, FRAT1, FSCN1, FST, FTL, FTO, FUCA1, FUCA2, FUS, FXYD2, G6PC1, G6PC3, GABRA2, GABRE, GACAT2, GAD1, GAD2, GADD45B, GAGE1, GALK1, GATA1,
GATA2, GATA3, GBP1, GC, GCH1, GCK, GCM2, GCSAM, GDF15, GDF3, GFAP, GFER, GFI1, GGH, GGT1, GGT2P, GH1, GINS3, GJB1, GJB2, GLA, GLUL, GMNN, GNAQ, GNAS,
GNL3, GOLM1, GP6, GPC3, GPHN, GPI, GPT, GPX4, GRIA1, GRIA2, GRIA4, GRK1, GRM3, GRN, GRP, GRXCR2, GSDMB, GSTM1, GSTP1, GSTT1, GUCY2D, HAMP, HAVCR2, HBA1, HBA2,
HBB, HBE1, HBFQTL4, HCCS, HDC, HES6, HEXA, HEY1, HFE, HGF, HIF1A, HK1, HLA-A, HLA-B, HLA-DQA1, HLA-DQB1, HLA-DRA, HLA-DRB1, HLA-G, HMBS, HMCN1, HMGA1, HMGA2, HMGB1, HMGCL,
HMGN2P46, HMMR, HMOX1, HNF1A, HNF1B, HNF4A, HNRNPL, HOXB13, HOXD1, HOXD13, HP, HPS1, HRAS, HSD17B3, HSD17B4, HSD3B1, HSP90AA1, HSP90AB1, HSP90B1, HSPA1L, HSPA4, HSPA8, HSPB1, HSPBP1, HSPD1,
HSPE1, HTATIP2, HTR2A, HTRA1, HTT, HULC, HVCN1, ICAM1, IDE, IDH1, IDH2, IDO1, IDUA, IFIT3, IFITM1, IFNG, IFNL3, IGF1, IGF1R, IGF2, IGF2BP1, IGF2BP2, IGF2BP3, IGFBP1, IGFBP2,
IGFBP3, IGH, IGK, IGL, IKBKG, IKZF4, IL10, IL17A, IL18, IL18R1, IL1RN, IL2, IL21, IL21R, IL23R, IL2RA, IL32, IL33, IL3RA, IL6, IL6R, INA, INF2, ING1, INHA,
INHBA, INS, IRF4, ITGA4, ITGAE, ITGAM, ITGB1, ITGB2, ITGB3, ITGB4, ITIH4, JAK2, JPH3, KCNC3, KCNJ11, KCNJ5, KCNQ2, KCNQ3, KCTD12, KCTD8, KDM1A, KDR, KIAA0319, KIF14, KIR3DL2,
KISS1, KIT, KLF11, KLF6, KLK14, KLK15, KLK2, KLK3, KLRG2, KLRK1, KMT2A, KRAS, KRIT1, KRT1, KRT10, KRT14, KRT17, KRT18, KRT19, KRT20, KRT5, KRT7, KRT8, KRT9, LAMA2,
LAMP2, LBP, LCN2, LCT, LDLR, LECT2, LEP, LEPR, LGALS3, LGALS3BP, LGI1, LGR5, LHCGR, LIPA, LLGL2, LMAN1, LMNA, LMO2, LPIN1, LRG1, LRP1, LRP2, LRRK2, LTBP2, LTF,
LTO1, LUM, LYNX1, LYVE1, MAF, MAGEA1, MAGEA3, MAGEC2, MALAT1, MALT1, MAML2, MAP2, MAP3K1, MAPK1, MAPK14, MAPRE1, MAPT, MB, MBL2, MCAM, MCM2, MCM7, MDK, MDM2, MECP2,
MEFV, MEN1, MFGE8, MFN2, MGMT, MIA, MICA, MIR1-1, MIR103A1, MIR122, MIR124-1, MIR134, MIR139, MIR145, MIR146A, MIR155, MIR15B, MIR17HG, MIR182, MIR183, MIR187, MIR190A, MIR191, MIR199A1, MIR199A2,
MIR205, MIR21, MIR210, MIR221, MIR224, MIR30D, MIR34A, MIR34B, MIR34C, MIR367, MIR371A, MIR372, MIR373, MIR375, MIR423, MIR425, MIR452, MIR500A, MIR628, MIR663A, MIR9-1, MIR9-2, MIR9-3, MIR92A1, MIR95,
MITF, MKI67, MKI67P1, MLANA, MLC1, MLH1, MME, MMP1, MMP11, MMP2, MMP26, MMP3, MMP8, MMP9, MNDA, MPL, MPZ, MS4A1, MSH2, MSH6, MSLN, MT-ATP6, MTHFR, MTM1, MTOR,
MUC1, MUC16, MUC17, MUC2, MUC4, MUC5AC, MUC7, MVK, MYB, MYC, MYCN, MYD88, MYH8, MYH9, MYLK, MYO5B, NAB2, NAIP, NAMPT, NANOG, NAPSA, NCAM1, NCF4, NCOA2, NCR1,
NDP, NDUFS1, NEK2, NES, NEU1, NEU3, NEU4, NEWENTRY, NF1, NF2, NFKB1, NFKBIA, NIBAN1, NINL, NKX2-1, NKX2-2, NKX3-1, NOD2, NOP14, NOTCH1, NOTCH3, NPPB, NPR2, NPY, NQO1,
NR0B2, NR1H4, NR2E3, NR4A2, NR4A3, NRAS, NRG1, NSD1, NTRK3, NUF2, NXPH1, ODC1, OLFM4, OLIG2, OLR1, OPCML, OR51E1, ORM2, OTC, PAK1, PANX2, PAPPA, PARK7, PAX1, PAX2,
PAX3, PAX5, PAX6, PAX7, PAX8, PCA3, PCNA, PCOLCE, PDCD1, PDCD4, PDE5A, PDE9A, PDGFB, PDGFRA, PDPN, PEBP1, PECAM1, PENK, PEX1, PF4, PGC, PHEX, PHOX2B, PI3, PIBF1,
PIK3CA, PIM1, PIN1, PINK1, PIWIL1, PKD1, PKD2, PKM, PLAUR, PLG, PLS3, PLTP, PML, PMP22, PMS2, POLG, POMC, PON1, POU2AF1, POU4F1, POU5F1, PPARA, PPARG, PPARGC1A, PPM1D,
PRAM1, PRDX3, PRKCA, PRKCQ, PRKCZ, PRL, PRLR, PRNP, PROC, PROM1, PROS1, PROX1, PRPH, PRPH2, PRR11, PRSS1, PRSS2, PSEN1, PSMB9, PSMD10, PTEN, PTGDS, PTGS2, PTH, PTPN11,
PTPN2, PTPN22, PTPRN, PTX3, PYGB, PYY, RAB27A, RAPSN, RARA, RARB, RB1, RBP2, RECK, REG4, REL, REN, RET, RETN, RHOC, RMRP, RNASE3, RNF19A, ROBO1, ROBO2, ROCK2,
ROR1, RP2, RPE65, RPGR, RPS21, RRM2, RS1, RTN4, RUNX1, RUNX1T1, RUNX2, RUNX3, RXRG, RYR1, RYR2, S100A1, S100A2, S100A6, S100A8, S100A9, S100P, S1PR1, SATB2, SCARA3, SCGB1A1,
SCGB2A1, SCGB2A2, SCGB3A2, SCN1A, SCN4A, SCN5A, SCTR, SCUBE1, SDC1, SDHD, SEL1L, SELENOP, SELL, SEM1, SEMA5A, SEPTIN9, SERPINA1, SERPINA7, SERPINB3, SERPINC1, SERPINE1, SERPINF1, SERPING1, SF3B1, SFRP4,
SFTPA1, SFTPB, SFTPD, SIM1, SIRT1, SLC18A2, SLC19A1, SLC19A3, SLC1A2, SLC1A3, SLC22A5, SLC25A13, SLC25A15, SLC26A4, SLC29A1, SLC2A1, SLC2A9, SLC30A8, SLC34A2, SLC39A4, SLC3A1, SLC46A1, SLC46A2, SLC5A5, SLC6A3,
SLC6A4, SLC6A8, SLIT2, SLITRK1, SMAD1, SMAD3, SMAD4, SMARCB1, SMN1, SMN2, SNCA, SOAT2, SOD2, SOX1, SOX10, SOX11, SOX17, SOX4, SOX6, SOX9, SPAG11B, SPAG16, SPAG9, SPARC, SPARCL1,
SPATA20, SPG11, SPI1, SPINK1, SPN, SPP1, SQSTM1, SRD5A1, SRD5A2, SRSF2, SRY, SSTR2, SSX1, SSX2, ST14, ST2, STAR, STAT1, STAT3, STAT4, STAT6, STC1, STOML2, STT3A, STUB1,
STX1A, STX5, STYK1, SULF1, SUOX, TACSTD2, TAFAZZIN, TARDBP, TBP, TBX21, TBXT, TCF4, TCF7L1, TCIRG1, TCL1A, TCOF1, TEK, TERC, TERT, TET2, TEX101, TFE3, TFF1, TFRC, TGFB1,
TGFBI, TGFBR1, TGFBR2, TGFBR3, TGM2, TH, THRB, TIMP1, TIMP2, TIMP3, TIMP4, TIPE2, TLE1, TLR3, TMCO1, TMEM70, TMEM8B, TMOD3, TNC, TNF, TNFAIP6, TNFRSF11A, TNFRSF11B, TNFRSF1A, TNFRSF1B,
TNFRSF21, TNFRSF8, TNFRSF9, TNFSF11, TNFSF13B, TNFSF9, TNNI3, TNNI3K, TNNT2, TNXB, TOP1, TOP2A, TP53, TP63, TP73, TPH2, TPM3, TPMT, TPO, TPX2, TRAPPC2, TRBV6-2, TREM1, TRIM37, TRPM1,
TSC1, TSC2, TSGA10, TSPO, TSPY1, TTR, TUBB2A, TWIST1, TYMS, TYR, UBD, UBE2C, UBE3A, UBR1, UCHL1, UCN, UGT1A1, UPK2, UROD, USB1, USH2A, USP42, USP6, UTF1, VCAN,
VCL, VCP, VEGFA, VEGFC, VHL, VIL1, VIM, VIPR1, VIPR2, VTCN1, VWF, WASL, WFDC2, WHRN, WIF1, WT1, XDH, XIAP, XPC, XRCC5, XRCC6, YBX1, YWHAQ, ZAP70, ZAR1,
ZEB1, ZEB2, ZFX, ZMPSTE24, ZNF510

Set: diagnosis
